# LEFT VENTRICULAR NONCOMPACTION

Organism: Homo sapiens
Source: Enrichr library ClinVar 2025
Set type: genes associated with a disease
Resource: https://www.ncbi.nlm.nih.gov/clinvar/

Genes (19):
- JUP (junction plakoglobin)
- PRDM16 (PR/SET domain 16)
- MYBPC3 (myosin binding protein C3)
- TTR (transthyretin)
- LMNA (lamin A/C)
- DSPP (dentin sialophosphoprotein)
- RYR2 (ryanodine receptor 2)
- PKP2 (plakophilin 2)
- ACTC1 (actin alpha cardiac muscle 1)
- LDB3 (LIM domain binding 3)
- MYH6 (myosin heavy chain 6)
- DTNA (dystrobrevin alpha)
- TBX20 (T-box transcription factor 20)
- MYH7 (myosin heavy chain 7)
- TPM1 (tropomyosin 1)
- HCN4 (hyperpolarization activated cyclic nucleotide gated potassium channel 4)
- MYPN (myopalladin)
- MIB1 (MIB E3 ubiquitin protein ligase 1)
- ANKRD1 (ankyrin repeat domain 1)
